microRNA set: AUGGGGG
Species: Gallus gallus
Database: miEAA, miRBase Seed family mature

microRNAs (1):
- gga-miR-12254-5p
